Dpaaa
Caenorhabditis elegans, Alliance of Genome Resources curated wild-type expression

Embryonic cell of pedigree Dpaaa.

Identifier: WBbt:0006481
Parent terms: is a body wall muscle cell from D lineage; is a embryonic cell; is a VLR

Genes expressed here (4):
- fkh-2 (Forkhead box protein fkh-2): (Nematoda Life Stage, in situ reporter) PMID:11044397
- hlh-1 (Myoblast determination protein 1 homolog): (Nematoda Life Stage, RNA in situ) PMID:7607073
- pes-1 (Forkhead box protein pes-1): (Nematoda Life Stage, in situ reporter) PMID:8162851
- pha-1 (F-box domain-containing protein;FTH domain-containing protein): (Nematoda Life Stage, in situ reporter) PMID:7607088
